Organism: Gallus gallus
Source: Gene Ontology annotations
Aspect: biological process
Evidence codes: IEA electronic annotation

Genes annotated directly (3):
- CNTN1 (contactin 1): involved in, IEA
- MIOS (meiosis regulator for oocyte development): involved in, IEA
- TENM4 (teneurin transmembrane protein 4): involved in, IEA

GO term: central nervous system myelin formation
The process in which the wraps of cell membrane that constitute myelin are laid down around an axon by an oligodendrocyte in the central nervous system.
Identifier: GO:0032289
Synonyms: central nervous system myelin sheath formation; myelin formation in central nervous system
Parent terms: is a myelin assembly; part of central nervous system myelination
